Organism: Caenorhabditis elegans
Source: WormEnrichr library GO Biological Process GeneRIF Predicted zscore
Set type: genes predicted for the term from their co-expression with genes already linked to it

Genes (200):
abts-3, acy-1, acy-2, acy-3, aex-3, apt-9, arcp-1, avr-14, bam-2, bug-1, C02B10.3, C06E7.2, C26D10.6, cab-1, camt-1, cca-1, cdka-1, cest-19, cha-1, che-12, che-3, ckk-1, ckr-2, cla-1, clh-2,
clip-1, cmk-1, cpna-5, daf-5, dep-1, dgk-3, dgk-5, DH11.5, dlk-1, dmsr-1, dmsr-8, dop-2, dop-3, dop-5, dyc-1, egl-19, egl-2, egl-30, egl-8, exc-7, exp-2, F10E7.9, F21C10.3, F21D12.3, F28E10.1,
F32B5.7, F54E4.3, F54G2.1, F57A8.1, F57C7.4, fmil-1, frm-3, frm-8, gar-1, gar-2, gar-3, gbb-1, gbb-2, gcy-18, gcy-8, gfrl-1, glb-24, glr-1, glr-5, gpr-158, grk-1, gsa-1, H01G02.3, H10E21.5, H11E01.3,
hif-1, hlh-30, ida-1, ift-139, ilcr-1, inx-1, ist-1, jip-1, jnk-1, jph-1, K02F2.5, K05F1.6, K09E4.4, K09F5.6, kcc-2, kcnl-1, kcnl-3, kin-1, kin-29, klu-1, lgc-39, lgc-4, lim-9, lin-59, lron-5,
M02E1.1, madd-4, mapk-15, marc-5, mec-1, mec-18, mec-4, mec-7, mec-9, mef-2, mfsd-6, mgl-3, mig-39, mpz-1, nca-2, ncx-4, nep-11, nep-21, nep-26, nhr-1, nlp-14, npr-2, nrx-1, olrn-1, osm-10,
pac-1, pde-1, pde-3, pde-4, pdfr-1, pef-1, pghm-1, pitp-1, plc-1, ptp-3, qui-1, R13H7.2, rbf-1, rga-6, rgs-1, rgs-6, sad-1, sbt-1, seb-3, sem-4, shk-1, shl-1, sipa-1, slo-1, slo-2,
snet-1, snt-4, sol-1, sphr-1, spv-1, srsy-2, sulp-1, syd-1, T06G6.3, T12A7.2, T13H5.1, T28D6.4, T28D6.5, tag-180, tax-6, tbc-16, tmc-1, tmem-132, tom-1, tpa-1, trk-1, twk-43, tyra-3, unc-1, unc-10,
unc-103, unc-104, unc-13, unc-14, unc-16, unc-2, unc-36, unc-41, unc-43, unc-49, unc-73, unc-77, unc-79, unc-80, unc-9, W05F2.7, W06H8.6, xbx-9, Y47A7.2, Y64G10A.7, Y73F8A.5, Y9C2UA.1, ZC443.4, ZC581.9, ZK265.7

Set: response to pheromone (GO:0019236)
